Phenotype: modifier of variegation
Species: Drosophila melanogaster
Database: FlyBase phenotype annotations (phenotypic class, or the anatomical structure affected)
Description: Genotype g1 is a modifier of variegation if, and only if, some genotype g2 has a variegated phenotype and the degree of variegation caused by g1g2 is significantly different from that caused by g2 alone.
Identifier: FBcv:0000008
Parent terms: is a phenotype
Child terms with annotated genes: enhancer of variegation (12); suppressor of variegation (32)
Aspect: phenotypic class

Genes whose perturbation gives this phenotype (2):
- HP1b (Heterochromatin Protein 1b): HP1b<16> (adult stage, female) PMID:30346969; HP1b<86> (adult stage, female) PMID:30346969
- Bicra (BRD4 interacting chromatin remodeling complex associated protein): Bicra<MI14493> (adult stage) PMID:33232675; Bicra<MB00611> (adult stage) PMID:33232675

Further genes annotated to more specific terms (38):
AGO2 Atf-2 aub Bap60 CG8677 CTCF Dcr-2 e(y)3 egg Gas41 Haspin HDAC1 His2Av His4r Hmt4-20 Jarid2 jumu Kdm5 Mcm10 Mekk1 mu2 not PCNA piwi Pp1-87B
r2d2 rept Sgf11 spn-E Su(var)2-1 Su(var)205 Su(var)3-3 Su(var)3-7 Su(var)3-9 Trl vig vig2 XNP
